# central nervous system segmentation

Organism: Homo sapiens
Source: Gene Ontology annotations
Aspect: biological process
Evidence codes: IEA electronic annotation

Division of the central nervous system into a series of semi-repetitive parts or segments.

Genes annotated directly (1):
- ZIC3 (Zic family zinc finger 3): involved in, IEA

Identifier: GO:0035283
Parent terms: is a segmentation; part of central nervous system development
